Organism: Homo sapiens
Source: Enrichr library DepMap WG CRISPR Screens Broad CellLines 2019
Set type: genes whose CRISPR knockout reduces the fitness of a cancer cell line
Resource: https://depmap.org/

Genes (466):
DLG5, RFFL, AP1G2, ASF1B, XTBD1, CPAMD8, CKAP2, POLE4, NDUFA13, HEATR3, ADGRE2, SGPP1, UTP6, GNAQ, LRRC75B, RAB6C, SREK1, AVEN, CAPS, ZKSCAN5, PRODH, ALKBH4, WBP1L, ARHGEF5, RASA4B,
EPS15L1, RFWD3, UBALD1, TAF12, ATP1B3, EAF1, KBTBD2, RHPN1, ILK, FMN1, ISYNA1, EMC6, ZNF394, SERF2, UGT2A2, COG7, CTAGE9, SPTSSA, TMEM270, NUP58, EIF3J, ATP5PB, ADAR, NME5, SLBP,
YIPF2, HNRNPUL2, ASF1A, FANCM, RANBP3, NR2F6, BHLHA15, SUCLG1, BBLN, CHRNG, DROSHA, MRPL44, GLRX3, ELOF1, SLC35D1, H2BC26, SNAP29, AP1M1, SLC25A19, RANBP1, INTS12, DIDO1, TECR, HAUS2, TMEM240,
SMTN, NDUFA5, ZZZ3, RNF181, TCFL5, RNF25, EIF4EBP2, PTTG1, ZNF789, ZNF174, CDC42SE1, HNRNPDL, CRYGA, GFPT1, CCP110, KLHL7, C2orf68, OBSL1, H2BC15, BRD8, SCNM1, DCAF6, IGF2BP2, TMA7, CASTOR3P,
NKX2-5, SLC37A3, DTX2, EML6, RPIA, RAB26, TMEM97, AZIN1, OST4, HCFC1R1, PROCA1, LUC7L2, GNG13, USE1, IMPDH1, MTURN, SPDYE1, TMED1, MYCBP, CDYL, COXFA4, XPOT, COX19, SUDS3, MGAT2,
SETX, DIPK1A, MAP3K7, PGBD2, ACTR3, FGF5, ASB6, TUBA4A, C8orf33, CCDC71L, PECR, CREB3, TMEM183A, PSMD9, LCE3A, LURAP1, BRAT1, CCDC144NL, SENP1, PDZK1IP1, DDX39B, BCCIP, CNPY4, DUSP4, WDR88,
MEMO1, C12orf56, MTRNR2L1, MCRS1, ADNP, ARHGAP9, SLC11A1, IQCF1, SDF2L1, RASA4, BPTF, RAD54L, PEX1, TRMT61B, HNRNPA2B1, PYURF, RFC1, TPH2, MTRNR2L3, KCNK4, SLC31A1, AGBL4, RPE65, NSUN4, VPS37C,
DGCR8, MRPL1, RFK, SLC25A18, SAP130, MIB1, RBSN, FETUB, HSPA8, YPEL1, KMT2D, CEP55, MOGS, TEKT4, TFAP2C, MAIP1, PSAT1, ASNS, PALB2, RAC3, NAXE, ITGAV, MAEA, C22orf23, METTL23,
TSPAN31, EXOC2, NAT8, CCDC137, LIMS1, PCGF6, PPP1R14B, EEF1AKMT3, SERINC4, HOXD13, CAB39, DPPA2, UBAP2L, KCTD10, REST, HOXA5, ATIC, ROCK1, FH, RARRES2, HTR7, PEBP1, CBLN1, RPS26, ZNF333,
CEP97, MCM10, ELP4, TBP, ANKS6, POTEI, TMEM127, GTF2F1, WDR54, H2AC7, YWHAZ, RAD50, APC, SRI, DNM1, TMEM169, GLT8D1, ARID3A, SEC24A, CIT, ARMC6, WWTR1, UPK3BL1, ELAPOR2, MATK,
URGCP, H3-3B, ZC3HC1, FOSL1, TRNP1, PNISR, CS, POLM, MINDY2, TVP23C, IPPK, ATP5F1A, CPAP, NFATC2IP, BRMS1, ZNF3, ARL6IP6, SLC25A1, PTCD1, BAZ1B, GPR137, ITGB5, SEMA4F, JUND, TROAP,
HOXA1, IMPACT, GTF3C3, CWC25, LCMT1, ERLEC1, MCEE, ARPC2, PFDN4, HCRTR1, WAPL, DDX39A, VDAC1, NHEJ1, WRAP53, MACROD1, SLC16A5, ADAT3, CDK4, MEAF6, ZNF638, H2BC21, NIPSNAP1, USH1G, REEP1,
KPNA2, NGDN, ZNF425, ATP6V0D1, CARD10, VCPIP1, KPNA6, SLC3A2, TEPSIN, RITA1, GOLGA8R, STRN3, MARCHF9, SOX9, UNC119, FOXD4L1, P3H1, TNFRSF12A, EPHA5, CACYBP, PGPEP1, UBFD1, DHX38, MYB, EEF1E1,
C19orf25, TTC14, ARHGAP11B, TLK2, CSH2, TYW5, SET, COMMD8, CDK12, SIGMAR1, NUFIP1, LSM10, TYW2, YME1L1, SFR1, TRIOBP, PILRB, NSD1, C2orf69, ADRB2, AMBP, DLD, MAPK1, COA5, CLTB,
S100A11, KMT5A, CEP68, DBI, COP1, MDM2, IRS2, NSMCE4A, MICB, B3GNT4, HNRNPA0, UMPS, LARP1, RBX1, DDX19B, GTF2I, NEMF, H1-0, CTDNEP1, ALK, CENPP, CNPY2, IGF2BP3, NDUFS1, UIMC1,
HMCES, RBM38, TMEM87A, CASC3, ATP5MG, FOXC2, PILRA, GNPNAT1, NFYA, CFAP144, ZCCHC17, BRIP1, GABPB1, EMX1, DNAJB1, JHY, DPF2, BTF3, FBXO21, KIAA1328, PTMA, GPBAR1, CDK13, DGCR6L, SSBP4,
ACOT12, LTBP3, TM2D2, DOCK6, SPACDR, MED31, SOCS3, RASL10A, AHCYL1, TSLIG1, LIN52, DDN, FAM219A, RPL35A, ESCO2, ABT1, PPIL3, CAST, C3orf38, TRIP12, PCSK9, GOLGA8N, MED27, WHAMM, DNMT1,
ATP23, ZDHHC16, ROPN1L, GATAD2A, DNAJA1, DDA1, C19orf67, SYPL2, OSBP, GGNBP2, CNEP1R1, CCDC106, NOTO, PRADC1, BDH2, PI4K2A, PUM2, CALR, TMEM167A, KIF20A, ARHGAP11A, PDCL, EGR4, TIPRL, BRAF,
SLC20A1, HERPUD2, LRWD1, TLCD1, KRTAP9-4, OXA1L, COMT, CCL26, ZNF24, PNKD, SPR, SOX10, IGSF3, PPME1, SMIM7, POLH

Gene set: Hs 695T
